Organism: Rattus norvegicus
Source: Rat Genome Database disease ontology annotations
Further genes annotated only to more specific terms: 4690
Evidence codes: ISO sequence orthology

Genes annotated directly (14):
- Tp53 (tumor protein p53): ISO from ClinVar PMID:10411893
- Kras (KRAS proto-oncogene, GTPase): ISO from ClinVar PMID:15696205
- Brca2 (BRCA2, DNA repair associated): ISO from ClinVar PMID:17924331
- Fgfr3 (fibroblast growth factor receptor 3): ISO from ClinVar PMID:10
- Tsc1 (TSC complex subunit 1): ISO from ClinVar PMID:10227394
- Msh6 (mutS homolog 6): ISO from ClinVar PMID:28492532
- Pten (phosphatase and tensin homolog): ISO from ClinVar PMID:10866302
- Tert (telomerase reverse transcriptase): ISO from ClinVar PMID:23348503
- Ctnnb1 (catenin beta 1): ISO from ClinVar PMID:10213482
- Kdm6a (lysine demethylase 6A): ISO from ClinVar PMID:23076834
- Ercc2 (ERCC excision repair 2, TFIIH core complex helicase subunit): ISO from ClinVar PMID:25741868
- Rb1 (RB transcriptional corepressor 1): ISO from ClinVar PMID:10486322
- Nf1 (neurofibromin 1): ISO from ClinVar PMID:10712197
- Brca1 (BRCA1, DNA repair associated): ISO from ClinVar PMID:11504767

Disease: Urinary Bladder Neoplasm
Tumors of the urinary bladder
Identifier: DOID:9009116
Synonyms: Bladder Neoplasm; Bladder Neoplasms; Bladder Tumor; Bladder Tumors; Urinary Bladder Neoplasms
Parent terms: is a bladder disease; is a Urologic Neoplasms
Child terms with annotated genes: urinary bladder cancer (4704)
